Sulfate iModulon
Escherichia coli K-12 MG1655, iModulonDB, dataset modulome

Regulator: Cbl+CysB
Function: Cysteine transport and biosynthesis; aliphatic sulfonate utilization and homeostatic response to sulfate starvation
Category: Amino Acid Metabolism
Overlap with the known regulon: precision 53%, recall 100%
Method: independent component analysis of an RNA expression compendium
Expression variance explained: 0.12%

Member genes:
- tauA (b0365): taurine ABC transporter periplasmic binding protein [Inorganic ion transport and metabolism]
- tauB (b0366): taurine ABC transporter ATP binding subunit [Inorganic ion transport and metabolism]
- tauC (b0367): taurine ABC transporter membrane subunit [Inorganic ion transport and metabolism]
- tauD (b0368): taurine dioxygenase [Secondary metabolites biosynthesis, transport, and catabolism]
- ssuB (b0933): aliphatic sulfonate ABC transporter ATP binding subunit [Inorganic ion transport and metabolism]
- ssuC (b0934): aliphatic sulfonate ABC transporter membrane subunit [Inorganic ion transport and metabolism]
- ssuD (b0935): FMNH2-dependent alkanesulfonate monooxygenase [Energy production and conversion]
- ssuA (b0936): aliphatic sulfonate ABC transporter periplasmic binding protein [Inorganic ion transport and metabolism]
- ssuE (b0937): NADPH-dependent FMN reductase [Function unknown]
- bhsA (b1112): DUF1471 domain-containing multiple stress resistance outer membrane protein BhsA [Cell wall/membrane/envelope biogenesis]
- yciW (b1287): putative oxidoreductase [Function unknown]
- tcyJ (b1920): cystine ABC transporter periplasmic binding protein [Amino acid transport and metabolism]
- cbl (b1987): DNA-binding transcriptional activator Cbl [Transcription]
- nlpA (b3661): lipoprotein-28 [Cell wall/membrane/envelope biogenesis]
- sbp (b3917): sulfate/thiosulfate ABC transporter periplasmic binding protein Sbp [Inorganic ion transport and metabolism]
- cdh (b3918): CDP-diacylglycerol diphosphatase [Lipid transport and metabolism]
- iraD (b4326): anti-adaptor protein IraD, inhibitor of sigma(S) proteolysis [Function unknown]
